Drugs and their targets in the Therapeutic Target Database (DSigDB)
Organism: Homo sapiens
Each line gives the genes, then the name.

inhibitor of EDNRA, EDNRB -> CHEMBL408141
inhibitor of EDNRA, EDNRB -> CHEMBL319452
inhibitor of EDNRA, EDNRB -> BMS-193884
inhibitor of EDNRA, EDNRB -> BOSENTAN SODIUM
inhibitor of EDNRA, EDNRB -> CHEMBL25438
inhibitor of EDNRA, EDNRB -> CHEMBL414917
antagonist of EDNRA, EDNRB; multitarget of EDNRA, EDNRB; drug s of EDNRA, EDNRB -> Bosentan
inhibitor of EDNRA, EDNRB -> CHEMBL413880
antagonist of EDNRA, EDNRB -> CHEMBL438194
inhibitor of EDNRA, EDNRB -> CHEMBL436884
inhibitor of EDNRA, EDNRB -> CHEMBL405677
antagonist of EDNRA, EDNRB -> Feloprentan
inhibitor of EDNRA, EDNRB -> CHEMBL274383
inhibitor of EDNRA, EDNRB -> CHEMBL385405
inhibitor of EDNRB -> CHEMBL407188
inhibitor of EDNRB -> IRL-2500
inhibitor of EDNRB -> Res-701-1
inhibitor of EDNRB -> linear peptide of RES-701-1
inhibitor of EDNRB -> CHEMBL418898
antagonist of EDNRB -> BQ 788
antagonist of EDNRB -> Sarafotoxin S6c
inhibitor of EDNRB -> CHEMBL436894
inhibitor of EDNRB -> CHEMBL439759
inhibitor of EDNRB -> DNC012452
inhibitor of EDNRB -> DNC012429
antagonist of EDNRB -> Bosentan hydrate
inhibitor of EDNRB -> CHEMBL437610
inhibitor of EDNRB -> DNC012448
inhibitor of EDNRB -> ET-1
inhibitor of EEF1A1 -> Mdl 62879
inhibitor of EEF2 -> diphthamide
inhibitor of EEF2 -> Adenosine-5-Diphosphoribose
inhibitor of EGFR -> Cochliobolic acid
inhibitor of EGFR -> DAPH 2
inhibitor of EGFR -> HTS-02876
inhibitor of EGFR; drug s of EGFR -> Dacomitinib
inhibitor of EGFR; drug s of EGFR -> Erlotinib
inhibitor of EGFR -> pd 158780
inhibitor of EGFR -> PKI-166
inhibitor of EGFR; drug s of EGFR -> Gefitinib
